Organism: Drosophila melanogaster
Source: Gene Ontology annotations
Aspect: molecular function
Evidence codes: IBA biological aspect of ancestor; IDA direct assay; IEA electronic annotation

Genes annotated directly (1):
- Xxylt (Xyloside xylosyltransferase): enables, IDA (has input N; part of negative regulation of Notch signaling pathway) PMID:30169771; IEA; IBA

GO term: xylosyl alpha-1,3-xylosyltransferase activity
Catalyzes the reaction: UDP-alpha-D-xylose + [protein with EGF-like domain]-3-O-(alpha-D-xylosyl-(1->3)-beta-D-glucosyl)-L-serine = UDP + [protein with EGF-like domain]-3-O-(alpha-D-xylosyl-(1->3)-alpha-D-xylosyl-(1->3)-beta-D-glucosyl)-L-serine. The enzyme, found in animals and insects, is involved in the biosynthesis of the alpha-D-xylosyl-(1->3)-alpha-D-xylosyl-(1->3)- beta-D-glucosyl trisaccharide on epidermal growth factor-like (EGF- like) domains.
Identifier: GO:0140560
Parent terms: is a UDP-xylosyltransferase activity
